Organism: Saccharomyces cerevisiae
Source: YeastCyc, ConsensusPathDB

Genes (3):
- HXK1 (hexokinase 1)
- HXK2 (hexokinase 2)
- PMI40 (mannose-6-phosphate isomerase PMI40)

Pathway: mannose degradation
